# proteasome regulatory particle, lid subcomplex

Organism: Xenopus laevis
Source: Gene Ontology annotations
Aspect: cellular component
Evidence codes: IEA electronic annotation

The subcomplex of the proteasome regulatory particle that forms the peripheral lid, which is added on top of the base subcomplex.

Genes annotated directly (1):
- sem1.S (SEM1 26S proteasome subunit S homeolog): part of, IEA

Identifier: GO:0008541
Parent terms: is a protein-containing complex; part of proteasome regulatory particle
